PMC7068695-Supplementary Data2.xls-cancer Vs Inflammation up-Unnamed 18
Homo sapiens, Enrichr library Rummagene signatures

Study: PMC7068695
Set type: gene sets mined from supplementary tables of open-access papers
Resource: https://rummagene.com/

Labelled up (155):
ADAM28 ADAM9 ADAMDEC1 ADO AFAP1 ARHGAP19 ARMCX4 ASB3 AVL9 BDNF BHLHE40 BUD13 CADM1 CCDC150 CCDC25 CDC42EP3 CDKN2A CDKN2B CERKL CFAP58 CHRNA4 CLEC12A CRPPA CSNK1A1 CYP11A1
CYP19A1 CYP3A5 CYP7B1 DDN DHRS13 DLGAP1 DSCAM ECI2 EFNA1 ELL2 ERC2 ESRP2 FANCL FBP2 FHL2 FMC1 FMC1-LUC7L2 GALM GNGT1 GOLGA7B GPR75-ASB3 GPRC5D GZMB GZMH HEBP1
HELLS HKDC1 HMMR HSPBP1 IGFBP7 IRF6 ISL1 ITGA4 ITPR1 ITPR2 JAKMIP1 KCNC4 KDM4A KIAA0825 KIAA1217 KIF2B KLRC4-KLRK1 KLRD1 KLRK1 KRT7 LDLRAD3 LIMS1 LUC7L2 LY6E MAD2L1
MCMDC2 MKLN1 MYO3B NALCN NEGR1 NINJ2 NUP107 PAG1 PCSK1 PDE4B PDE4D PKP4 PPM1H PRB1 PRB2 PRB3 PRB4 PRDM15 PRDM6 PRH1 PRH2 PRKAG1 PRKD1 PTPRN2 PUM1
RAB27B RAB4A RASSF10 RBM12B RCC1 RHOXF1 RIMBP2 RMP64 RUNX2 SLC26A9 SLC3A2 SLC47A1 SLC47A2 SLC8A1 SLIT1 SMAD1 SMUG1 SORD SSPN SVIL TAS2R13 TAS2R14 TAS2R19 TAS2R20 TAS2R30
TAS2R31 TAS2R33 TAS2R36 TAS2R43 TAS2R45 TAS2R46 TAS2R50 TBC1D8 TEDC2 TFPI2 THRB TRHDE TRNAU1AP TSNAX TTC39C TUB UGT2B10 UGT2B11 UGT2B15 UGT2B17 UGT2B28 UGT2B4 UGT2B7 ULK4 VRK2
WWOX XAF1 ZBTB37 ZMYND8 ZNF341
